Organism: Macaca mulatta
Source: Gene Ontology annotations
Aspect: biological process
Further genes annotated only to more specific terms: 502
Evidence codes: IBA biological aspect of ancestor; IEA electronic annotation

Genes annotated directly (2):
- TRPM5 (transient receptor potential cation channel subfamily M member 5): involved in, IBA
- TRPM4 (transient receptor potential cation channel subfamily M member 4): involved in, IBA

Genes annotated directly: involved in, IEA (26):
- SLC39A7 (solute carrier family 39 member 7)
- SLC39A12 (solute carrier family 39 member 12)
- SLC41A1 (solute carrier family 41 member 1)
- LRP2 (LDL receptor related protein 2)
- SLC39A13 (solute carrier family 39 member 13)
- SLC39A5 (solute carrier family 39 member 5)
- TMEM38B (transmembrane protein 38B)
- SLC39A9 (solute carrier family 39 member 9)
- SLC39A10 (solute carrier family 39 member 10)
- SLC39A3 (solute carrier family 39 member 3)
- SLC39A14 (solute carrier family 39 member 14)
- SLC11A1 (solute carrier family 11 member 1)
- TMEM43 (transmembrane protein 43)
- SLC39A11 (solute carrier family 39 member 11)
- SLC39A2 (solute carrier family 39 member 2)
- DNM1L (dynamin 1 like)
- NDFIP1 (Nedd4 family interacting protein 1)
- SLC39A1 (solute carrier family 39 member 1)
- TMEM38A (transmembrane protein 38A)
- SLC41A2 (solute carrier family 41 member 2)
- SLC11A2 (solute carrier family 11 member 2)
- SLC39A8 (solute carrier family 39 member 8)
- SLC41A3 (solute carrier family 41 member 3)
- NDFIP2 (Nedd4 family interacting protein 2)
- SLC39A6 (solute carrier family 39 member 6)
- SLC39A4 (solute carrier family 39 member 4)

GO term: metal ion transport
The directed movement of metal ions, any metal ion with an electric charge, into, out of or within a cell, or between cells, by means of some agent such as a transporter or pore.
Identifier: GO:0030001
Parent terms: is a monoatomic cation transport
Child terms with annotated genes: transition metal ion transport (80); potassium ion transport (153); sodium ion transport (140); calcium ion transport (218); lithium ion transport (1); lead ion transport (1); magnesium ion transport (17)
